# cellular response to cold

Organism: Rattus norvegicus
Source: Gene Ontology annotations
Aspect: biological process
Evidence codes: IEA electronic annotation; IEP expression pattern; IMP mutant phenotype; ISO sequence orthology; ISS sequence or structural similarity

Any process that results in a change in state or activity of a cell (in terms of movement, secretion, enzyme production, gene expression, etc.) as a result of a cold stimulus, a temperature stimulus below the optimal temperature for that organism.

Genes annotated directly (7):
- Dnajc3 (DnaJ heat shock protein family (Hsp40) member C3): involved in, ISS; ISO
- Eif2ak3 (eukaryotic translation initiation factor 2 alpha kinase 3): involved in, ISS; IEA; ISO
- Saxol1 (stabilizer of axonemal microtubules like 1): involved in, ISS
- Slc9a1 (solute carrier family 9 member A1): involved in, IEP PMID:15452191
- Trpa1 (transient receptor potential cation channel, subfamily A, member 1): involved in, IMP PMID:21068322
- Ucp1 (uncoupling protein 1): involved in, IEA; ISO
- Vwf (von Willebrand factor): involved in, IEP PMID:12084999

Genes annotated directly: involved in, ISO (5):
- Cidea (cell death-inducing DFFA-like effector a)
- Eif2ak4 (eukaryotic translation initiation factor 2 alpha kinase 4)
- Rnf34 (ring finger protein 34)
- Saxo1 (stabilizer of axonemal microtubules 1)
- Scn11a (sodium voltage-gated channel alpha subunit 11)

Genes annotated directly: acts upstream of or within, ISO (6):
Ces1d, Cirbp, Lipe, Nfe2l1, Plin1, Prkaca

Further genes annotated to more specific terms (1):
Abraxas2

Identifier: GO:0070417
Synonyms: cellular response to cold stress
Parent terms: is a response to cold; is a cellular response to stress
Child terms with annotated genes: cellular response to freezing (1)
